Organism: Homo sapiens
Source: Human Phenotype Ontology gene annotations

Genes with this phenotype in their diseases (3):
- HGD (homogentisate 1,2-dioxygenase): Alkaptonuria (ORPHA:56, frequent); alkaptonuria (OMIM:203500, 12/58)
- HRAS (HRas proto-oncogene, GTPase): Costello syndrome (ORPHA:3071, frequent)
- KRT1 (keratin 1): KRT1-related diffuse nonepidermolytic keratoderma (ORPHA:530838, occasional)

Phenotype: Thickened Achilles tendon
An abnormal thickening of the Achilles tendon.
Identifier: HP:0004690
Parent terms: is a Abnormal Achilles tendon morphology; is a Tendon thickening
